Organism: Mus musculus
Source: MSigDB 2026.2.Mm, Mammalian Phenotype Ontology

Members (91):
Abca12, Abhd5, Acer1, Aloxe3, Ass1, Atp2a2, B4galt1, Card14, Cbs, Cdsn, Cers3, Ces2f, Chuk, Cldn1, Col17a1, Cst6, Ctsl, Cyp7a1, Dgat2, Dsc1, Dsg4, Ebp, Ercc2, Flg, Foxp3,
Fst, Gba1, Gjb6, Gk5, Gpx8, Grhl1, Gsdma3, Hells, Hr, Ikbkg, Il1rn, Il36rn, Itgb2, Itpa, Jag2, Keap1, Klf4, Klk11, Krt1, Krt10, Krt16, Krt2, Krt36, Krt76, Krt9,
Lamc2, Lbr, Lmna, Lrig1, Lrrc8a, Ly6a, Mpzl3, Mta2, Neu1, Nfkbia, Nfkbiz, Nipal4, Nsdhl, Pkp3, Pnpla1, Pou3f2, Ppp1r13l, Psmb10, Pstpip2, Pthlh, Relb, Rhbdf2, Ripk4, Sav1, Scd1,
Scd2, Scg5, Sharpin, Slc27a4, Slurp2, Snap29, Spink5, Sqstm1, St14, Tbk1, Ten1, Tgm1, Tmem79, Ttc7, Twist2, Zdhhc13

Set: MP_HYPERKERATOSIS
thickening of the horny layer of the epidermis
Exact source: MP:0001242
